Organism: Mus musculus
Source: MSigDB 2026.2.Mm, Mammalian Phenotype Ontology

Members (329):
Mks1, Spry4, Wdr11, Cd27, Dkk1, Fbxw4, Rgl1, Sfrp2, Tcof1, Morc2a, Snx3, Ctsk, Sgip1, Prss48, Pdgfrb, Pcnt, Kcnj2, Vcan, Rab23, Dnajc24, Irf6, Dync2i1, Tbc1d32, Cc2d2a, B9d1,
Sclt1, Mbd4, Crabp2, Asap1, Bclaf1, Nos3, Ptchd4, Fuz, Grem1, Tfap2b, Tctn3, Ids, Rara, Gm5544, Cbs, Fanci, Smoc1, Cant1, Dlx6, Nipbl, Dnajc13, Adamts5, Ift56, Tbx2, Fgf20,
Intu, Psph, Ift88, Rai1, Sall1, Adamts20, Glce, Rabl2, Fras1, Pax1, Jag2, Zfp474, Tcf7, Hoxd12, Fgr, Fscn1, Ntrk1, Hoxc8, Furin, Bmp7, Fmn1, Cyp51, Sox11, Cst6, Col1a1,
Trp53, Clec16a, Mosmo, Lama5, Pitx1, Phgdh, Pglyrp4, Hsf2bp, Togaram1, Prkar1a, Kcnn4, Isyna1, Afm, Ngfr, Mogs, Ndufs7, Kif7, Npr3, Gli2, Nt5dc2, Dock7, Efnb1, Hhat, Ccp110, Reck,
Dad1, Inpp5e, Haao, Adamts17, Frem1, Fgfr2, Cs, Ajuba, Shh, Crebbp, Fbn2, Gas1, Fign, Ncoa6, Zc2hc1b, Grip1, Arsb, Cdk20, Npr2, Gpc3, Tbx4, Cplane2, Lmbr1, Myt1l, Pabir2,
Ift140, Tctn1, Tmem216, Ift122, Dlx5, Apobec1, Pdzk1, Qsox1, Ski, Ptch1, Foxc1, Sp3, Nuggc, Ccdc198, Ank, Evx2, Dnase1l2, Ttbk2, Cyp26b1, Hs2st1, Fbxw25, Prickle1, Hoxd11, Adamtsl2, Pstpip2,
Usp12, Gja1, Mmachc, Rspo2, Col7a1, Fstl1, Alkbh1, Igf2r, Agrn, Igf2, Chuk, Tcf7l1, Apaf1, Scube3, Eif3c, Hivep3, Lbr, En1, Krt26, Zc3h8, Acvr1, L3mbtl3, Cibar1, Smg9, Chsy1,
Ift80, Cast, Megf8, C2cd3, Cimap1b, Lgi4, Grhl2, Flt3, Frem2, Plagl1, Myo10, Alg2, Nxn, Wls, Slc10a7, Ift57, Nsdhl, Sufu, Sfn, Nubp2, Arl16, B3glct, Cep135, Zeb1, Cct5,
Wdr35, Dennd10, Tbx5, Map3k20, Axin2, Wnt7a, Ptov1, Traf3ip1, Dph1, Marveld3, Cpap, Cog5, Pax9, Ift172, Tmem107, Sult2a8, Dzip1l, Sall4, Sc5d, Acan, Ano2, Wdr19, Etv5, Rpl24, Acd,
Recql4, Hcfc1, Pank2, Tbx15, Pibf1, Lrig3, Cilk1, Ift25, Col2a1, Psmb11, Zfp366, Crim1, Dync2h1, Idua, Trp63, Flnb, Prdm1, Aff3, Rbm45, Tmem132a, Dusp18, Hs6st1, Pias2, Sp6, Kynu,
Fgf8, Sdccag8, Fgfr1, Mecom, Gli3, Alx4, Odaph, Porcn, Dnai3, Lrp6, Rxra, Rpl38, Chst11, Zbtb16, Dhcr7, Arhgap29, Tyro3, Rab34, Tulp3, Scel, Bmpr1b, Psen2, Vps25, Galk2, Itgb6,
Nubp1, Tctn2, Rdh10, Hunk, Tbx3, Hoxd13, Prg4, Myoz1, Bhlha9, Mir92-1, Cbfb, Bmp4, Ripk4, Gdf5, Wnt5a, Sp8, Ihh, Rph3a, Ror2, Cplane1, Pbx4, Runx2, Asph, Pcgf3, Eif3d,
Baiap2, Rfng, Lrp4, Hoxa13, Nabp2, Esrp1, Pcsk5, Tfap2a, Gdf6, Gkn2, Lrp5, Twist1, Pcdh18, Rpl10a, Rpgrip1l, Pdgfra, Wdpcp, Trip13, Ptk7, Tmem231, Dync2i2, Ttc21b, Fbn1, B9d2, Cdo1,
Atp1a1, Cxxc5, Mettl18, Txndc15

Set: MP_ABNORMAL_DIGIT_MORPHOLOGY
any structural anomaly of the fingers or toes
Exact source: MP:0002110
